# GO0001523 retinoid metabolic process

Organism: Homo sapiens
Source: miEAA, miRWalk GO mature

microRNAs (10):
hsa-miR-106a-5p, hsa-miR-130b-3p, hsa-miR-183-5p, hsa-miR-196a-5p, hsa-miR-19b-3p, hsa-miR-21-5p, hsa-miR-335-5p, hsa-miR-34a-5p, hsa-miR-375-3p, hsa-miR-590-3p
